EPHA1 human kinase ARCHS4 coexpression
Homo sapiens, Enrichr library ARCHS4 Kinases Coexp

Set type: genes whose expression correlates most with the named gene across public RNA-seq samples
Resource: http://amp.pharm.mssm.edu/archs4

Genes (299):
PAICS, PALM3, CRIPTO, CDC25A, MAD2L2, RAN, ZIC5, KCNG3, HNRNPAB, SEPHS1, PSAT1, RP11-701H24.9, RPL3, SLC39A10, ANKRD18CP, CHEK1, DSCC1, NASP, LARP7, HSPE1, ZFP42, AK4, SKIL, HNRNPA2B1, RND2,
PPM1B, NFE2L3, CLN8, SUDS3, SALL4, ZNF850, NANOG, TCF7L1, DNMT3A, DHX33, RCC2, SPINT1, AP1M2, NACC1, CDCA7L, HTR7, ZNF121, USP9X, ANOS1, RP11-640N20.6, TDRP, SYT6, SACK1G, USP44, IDH1,
KDM4A, C13orf42, SALL2, KIF26A, POU5F1, RP11-520B13.8, PHC1, HMGB3, PRMT1, FOXH1, BUB1B, FGFR4, CTBP2, FZD7, ZIC2, RRAS2, PODXL, NUCLEOLIN, QSER1, CEBPZ, HELLS, TMEM97, MYH10, ERCC2, SLC16A1,
ZNF587B, NR6A1, RCOR2, TGIF1, DGKK, CDC6, C6orf132, MFGE8, POLR3G, LRRK1, JPT2, TUNAR, LSR, WWC2, AASS, IGF2BP3, KDM1A, LARGE2, SET, FBN3, LRRN1, B3GNT7, MSH6, LIN28A, SFRP2,
ANKS6, OR7E12P, AKIRIN1, RP11-486M3.3, USO1, CRIPTO3, IGF2BP1, KCNK5, ERVMER34-1, RBPMS, PSIP1, RARRES2, CLDN6, CORO2A, CDYL, SCNN1A, TTC9, PLCXD1, TRIML2, GJA1, TBC1D16, SLIRP, UBAP2, GJC1, APELA,
DPPA4, G3BP1, FAM169A, HLA-DPB2, PAWR, ALDH7A1, PRDX1, PCDH1, SACK1H, VASH2, NSD1, NPM1, GINS1, HES3, CRB3, ESRP1, FOXA3, PLA2G3, CHAF1A, HAS3, RASL11B, USP28, LAPTM4B, MAP7, FGFR1,
CARHSP1, KRTCAP3, CNMD, ARHGEF16, SEMA6A, KDM2B, ESRP2, RAB25, HSP90AB1, GCNT2, ALPL, ALDH1B1, EPHX3, SFRP1, SMPDL3B, DEPDC1B, ZNF649, GPR176, PRDM14, AEN, SMARCC1, SOX13, UNG, SKA3, TRAF4,
ADAMTS19, FOXD3, XRCC5, TERF1, STK35, ZNF398, BEND3, TRIM71, DSG2, ATL2, GABRB3, LARS1, BCAT1, ZIC3, UGP2, L1TD1, B3GALT5, SLC25A13, NLGN4X, TIMCC, RPL39L, CHST4, COL26A1, PHC1P1, WDHD1,
MTA3, AIF1L, SPINDOC, RP11-240B13.2, PRSS8, H3C6, ZNF732, SLC7A8, CBX2, ZSCAN10, LAD1, NUCKS1, ABRACL, KLHDC7A, SLC7A3, PFAS, SUPT16H, HIP1, SNRPN, CGN, SCGB3A2, CD24, GLDC, TCOF1, CGNL1,
GLB1L3, POU5F1B, GULP1, PMM2, ZNF589, HSPD1, CBLC, JARID2, MGST1, STK26, NOP58, TRIM28, GRPR, ZDHHC22, HSD17B4, MARVELD3, PLCB3, CYP2S1, TEAD2, FRAS1, SLC39A14, ARHGAP8, CBS, TENT5B, FAM124A,
NKX1-2, G3BP2, CDH3, UGT3A2, ACVR2B, EPHB4, KNOP1, PARP1, RAB17, JADE1, SERBP1, DESI2, GRID2, PHGDH, HMGA1, DNMT3B, FLVCR1, ROR1, F11R, CECR2, GPC4, ARHGEF19, CRYBG2, TKT, MSH2,
NLN, HNRNPM, IPO5, CDH1, ABHD12B, HHLA1, PPAT, LDHB, LOC102724560, INAVA, N4BP3, SSB, PPP1CC, ARID3B, RBPMS2, SINHCAF, AHCY, NECTIN1, GFPT2, TRIM24, FHIP1A, RARG, PRKCI, ZNF532
